Organism: Homo sapiens
Source: Harmonizome dataset MW Enzyme Metabolite Associations
Set type: metabolite
Association: protein-metabolite associations from low-throughput or high-throughput metabolomics studies
Measurement: association by data aggregation

Genes (14):
- UGT1A10 (UDP glucuronosyltransferase family 1 member A10)
- UGT1A4 (UDP glucuronosyltransferase family 1 member A4)
- UGT1A6 (UDP glucuronosyltransferase family 1 member A6)
- UGT1A7 (UDP glucuronosyltransferase family 1 member A7)
- UGT1A8 (UDP glucuronosyltransferase family 1 member A8)
- UGT1A9 (UDP glucuronosyltransferase family 1 member A9)
- UGT2A1 (UDP glucuronosyltransferase family 2 member A1 complex locus)
- UGT2A2 (UDP glucuronosyltransferase family 2 member A2)
- UGT2B10 (UDP glucuronosyltransferase family 2 member B10)
- UGT2B15 (UDP glucuronosyltransferase family 2 member B15)
- UGT2B17 (UDP glucuronosyltransferase family 2 member B17)
- UGT2B28 (UDP glucuronosyltransferase family 2 member B28)
- UGT2B4 (UDP glucuronosyltransferase family 2 member B4)
- UGT2B7 (UDP glucuronosyltransferase family 2 member B7)

Gene set: Morphine-6-glucuronide
A morphinane alkaloid that has formula C23H27NO9. (Chemical Entities of Biological Interest Ontology, CHEBI_80581)
Link: https://www.kegg.jp/entry/C16578
